Transcription factor: SKIL (SKI like proto-oncogene)
Species: Homo sapiens
Database: TFLink, small-scale evidence

Targets (2):
- SMAD7 (SMAD family member 7): chromatin immunoprecipitation assay, inferred by curator [GTRD, HTRI, TRRUST]; PMID 23154975, 16442497, 27924024, 29087512, 22900683
- ADAM12 (ADAM metallopeptidase domain 12): inferred by curator [TRRUST]; PMID 20457602, 29087512
